# ceramide binding

Organism: Rattus norvegicus
Source: Gene Ontology annotations
Aspect: molecular function
Evidence codes: IBA biological aspect of ancestor; IEA electronic annotation; ISO sequence orthology; ISS sequence or structural similarity

Binding to a ceramide, a class of lipids composed of sphingosine linked to a fatty acid. Ceramides are a major component of cell membranes.

Genes annotated directly (9):
- Cd300lf (Cd300 molecule-like family member F): enables, ISS; ISO
- Cert1 (ceramide transporter 1): enables, IEA; ISO
- Cln8 (CLN8, transmembrane ER and ERGIC protein): enables, ISS; IBA; IEA; ISO
- Laptm4b (lysosomal protein transmembrane 4 beta): enables, ISS; ISO
- Map1lc3b (microtubule-associated protein 1 light chain 3 beta): enables, ISO
- Plekha8 (pleckstrin homology domain containing A8): enables, ISS; IEA; ISO
- Pltp (phospholipid transfer protein): enables, IEA; ISO
- Vdac1 (voltage-dependent anion channel 1): enables, ISO
- Vdac2 (voltage-dependent anion channel 2): enables, ISS; ISO

Further genes annotated to more specific terms (10):
- Clip3 (CAP-GLY domain containing linker protein 3)
- Cptp (ceramide-1-phosphate transfer protein)
- ENSRNOG00000064148
- Epdr1 (ependymin related 1)
- Gltp (glycolipid transfer protein)
- Gltpd2 (glycolipid transfer protein domain containing 2)
- Mag (myelin-associated glycoprotein)
- Pla2g4a (phospholipase A2 group 4A)
- Psap (prosaposin)
- Rtn4r (reticulon 4 receptor)

Identifier: GO:0097001
Parent terms: is a sphingolipid binding
Child terms with annotated genes: ganglioside binding (5); ceramide 1-phosphate binding (6)
